Relations of Homo sapiens DUOX1 in curated interaction databases, through Pathway Commons

DUOX1 interacts with AGR2 (BioGRID) [PMID 30575818]; DDX39A (BioGRID) [PMID 32393512]; FBXO2 (BioGRID) [PMID 33961781]; H2BC9 (IntAct/BioGRID) [PMID 30021884]; LDLRAD1 (BioGRID) [PMID 33961781]; MBNL1 (BioGRID) [PMID 33961781]; MYC (BIND) [PMID 12808131]; PBXIP1 (BioGRID) [PMID 33961781]; RIGI (BioGRID) [PMID 32513696]; SLC39A4 (BioGRID) [PMID 33961781]; TPO (HPRD) [PMID 15561711]; TXNDC11 (IntAct/HPRD) [PMID 15561711].
DUOX1 is affected by FAD(3-) (IntAct) [PMID 14681455, 25761904, 32929281, 33420071]; calcium(2+) (IntAct) [PMID 14681455, 25761904, 32929281, 33420071]; heme (IntAct) [PMID 14681455, 25761904, 32929281, 33420071].
DUOX1 is in a complex with DUOXA1 (IntAct) [PMID 14681455, 25761904, 32929281, 33420071].